Organism: Candida tropicalis MYA-3404
Source: Gene Ontology annotations
Aspect: biological process
Evidence codes: IEA electronic annotation

Genes annotated directly (1):
- DUG3 (glutamine amidotransferase subunit): acts upstream of or within, IEA

GO term: glutathione catabolic process
The chemical reactions and pathways resulting in the breakdown of glutathione, the tripeptide glutamylcysteinylglycine, which acts as a coenzyme for some enzymes and as an antioxidant in the protection of sulfhydryl groups in enzymes and other proteins.
Identifier: GO:0006751
Synonyms: glutathione breakdown; glutathione catabolism; glutathione degradation
Parent terms: is a glutathione metabolic process; is a modified amino acid catabolic process; is a sulfur compound catabolic process
